Organism: Homo sapiens
Source: PANTHER Pathway, Enrichment Map gene sets

Genes (17):
DNA2, H3-4, H3-5, PCNA, POLA1, POLD1, POLD2, PRIM1, RFC1, RFC2, RFC3, RFC4, RFC5, RPA2, TOP1, TOP2A, TOP2B

Pathway: DNA replication
Identifier: P00017
